Organism: Homo sapiens
Source: GTRD 20.06
Method: at least one ChIP-seq meta-cluster of the factor in the promoter, -1000 to +100 bp from the transcription start site

Bound genes (14):
MYLK3, RBFOX1, FLJ40288, SLC35H1, GLI2, HOXA2, HNRNPA3P17, HPCAL1, IGLJCOR18, LINC02054, RAB40B, LOC124904917, ENSG00000258010, ENSG00000236822

Factor: FOXF2 (forkhead box F2)
